Transcription factor: ZFX (zinc finger protein X-linked) (part 1 of 3)
Species: Homo sapiens
Database: UniBind robust binding sites
Method: ChIP-seq peaks with a well-placed motif match, within 1000 bases of a transcription start site; from most of the collection's experiments

Genes with a site, most supported first (8722):
SDF4, B3GALT6, UBE2J2, INTS11, CPTP, DVL1, AURKAIP1, MRPL20, NADK, GNB1, GNB1-DT, MORN1, RER1, LRRC47, C1orf174, LINC01134, RPL22, ACOT7, AL031848.2, KLHL21, THAP3, DNAJC11, PARK7, ENO1, ENO1-AS1,
H6PD, SLC25A33, CTNNBIP1, TARDBP, SRM, EXOSC10, ENSG00000230337, FBXO2, FBXO44, MAD2L2, PRDM2, PLEKHM2, SPEN, SPEN-AS1, CPLANE2, FBXO42, SZRD1, ATP13A2, ENSG00000288636, RCC2, UBR4, EMC1-AS1, MRTO4, EMC1, SLC66A1,
AKR7A2, CAPZB, MICOS10, ENSG00000158747, MICOS10-DT, ENSG00000270136, TMCO4, OTUD3, MUL1, PINK1, MIR6084, HP1BP3, HSPG2, LINC00339, LINC01635, ENSG00000289694, ZBTB40, KDM1A, TEX46, HNRNPR, ELOA, SRSF10, SRRM1, RUNX3, MACO1,
AUNIP, AL033528.2, PDIK1L, ARID1A, ZDHHC18, NUDC, PPP1R8, ENSG00000286433, PHACTR4, RCC1, SNHG3, SNORA73A, SNHG12, SNORA16A, GMEB1, YTHDF2, ENSG00000289291, SRSF4, PUM1, PTP4A2, LOC128031832, KPNA6, TXLNA, EIF3I, TMEM234,
AL109945.1, RBBP4, TSLIG1, S100PBP, YARS1, PHC2, ENSG00000233246, SFPQ, ZMYM4, PSMB2, AGO4, TRAPPC3, MAP7D1, THRAP3, MRPS15, MEAF6, CDCA8, YRDC, C1orf122, UTP11, BMP8B, LOC101929536, CAP1, ZMPSTE24, ENSG00000259943,
CITED4, CTPS1, SCMH1, AC093151.8, SCMH1-DT, ZMYND12, PPCS, ELOVL1, ENSG00000288772, MED8, SZT2, HYI, HYI-AS1, KDM4A, ENSG00000284989, IPO13, ENSG00000288573, SLC6A9, LOC107984948, ERI3, RPS8, SNORD46, AL592166.1, SNORD55, DYNLT4,
BTBD19, ENSG00000290041, LINC01144, PRDX1, GPBP1L1, TMEM69, KLHL27, POMGNT1, ATPAF1, EFCAB14, CDKN2C, ENSG00000290102, NRDC, ZFYVE9, CC2D1B, AL513218.2, TUT4, GPX7, ZYG11B, ECHDC2, CZIB, CZIB-DT, MRPL37, CYB5R5, USP24,
LINC02777, NFIA, USP1, DOCK7, DOCK7-DT, ATG4C, ITGB3BP, EFCAB7, PGM1, RAVER2, JAK1, SLC35D1, DEPDC1, DEPDC1-AS1, LRRC40, SRSF11, AL353771.1, ACADM, ENSG00000230863, FUBP1, CTBS, ENSG00000284882, ENSG00000289881, SH3GLB1, CLCA4-AS1,
LRRC8B, ZNF326, ZNF644, EVI5, RPL5, BCAR3, MIR760, AL049796.1, GCLM, ABCD3, AC118469.2, RWDD3, RWDD3-DT, SLC35A3, AC118553.1, ENSG00000283761, SLC71A1, ENSG00000288826, PRPF38B, ENSG00000290126, CLCC1, TAF13, AHCYL1, LAMTOR5, LAMTOR5-AS1,
MOV10, SLC16A1, ENSG00000226419, PHTF1, RSBN1, AL137856.1, HIPK1, HIPK1-AS1, TRIM33, VANGL1, SLC22A15, ATP1A1-AS1, CD58, PTGFRN, AL157904.1, TTF2, MAN1A2, POLR3C, RNF115, PRKAB2, ENSG00000180867, AC242426.2, CHD1L, SF3B4, VPS45,
ENSG00000285184, CERS2, CDC42SE1, VPS72, PI4KB, AL391069.3, SNX27, THEM4, S100A11, SNAPIN, GATAD2B, LOC101928059, CRTC2, UBAP2L, LTAP1, ADAR, PYGO2, ENSG00000271380, SHC1, CKS1B, MTX1, LMNA, MEF2D, NAXE, METTL25B,
ISG20L2, HDGF, PRCC, ARHGEF11, ETV3, ENSG00000279430, IGSF8, PEA15, DCAF8, DCAF8-DT, COPA, NCSTN, NDUFS2, AL592295.4, AL592295.5, AL831711.1, DUSP12, TMCO1, POGK, TADA1, MPZL1, MPC2, DCAF6, SFT2D2, SLC19A2,
Z99572.1, PRRC2C, PRDX6, PRDX6-AS1, RC3H1, RC3H1-DT, CACYBP, LOC105371622, COP1, ENSG00000236021, FAM20B, TOR3A, ABL2, SOAT1, ENSG00000230124, GLUL, RGL1, ARPC5, C1orf21, C1orf21-DT, RO60, UCHL5, DENND1B, C1orf53, KIF14,
DDX59, DDX59-AS1, CSRP1, CSRP1-AS1, RNPEP, ARL8A, ADIPOR1, ZC3H11A, ZBED6, PPP1R15B, ENSG00000288934, MDM4, ELK4, NUCKS1, EIF2D, DYRK3, DYRK3-AS1, ENSG00000203709, LAMB3, RCOR3, SLC30A1, LPGAT1, LPGAT1-AS1, NENF, LOC105372906,
ANGEL2, SMYD2, KCTD3, MTARC1, ENSG00000286231, DUSP10, CAPN2, TP53BP2, ENSG00000288999, DEGS1, CNIH4, WDR26, SRP9, TMEM63A, PYCR2, ENSG00000255835, ACBD3, LIN9, ITPKB, LOC124904530, PSEN2, ENSG00000288674, COQ8A, ZNF678, C1orf35,
IBA57, RAB4A, RAB4A-AS1, CCSAP, ABCB10, URB2, TAF5L, EGLN1, MAP10, IRF2BP2, ENSG00000258082, TOMM20, SNORA14B, B3GALNT2, LYST, MTR, FH, CATSPERE, AL451007.2, C1orf202, HNRNPU, BX323046.1, DRC8, ENSG00000272195, SCCPDH,
AHCTF1, ZNF670-ZNF695, ZNF670, ENSG00000290683, ZNF496, ZNF496-DT, ENSG00000289728, SH3BP5L, MIR3124, ZNF692, ZNF692-DT, ZMYND11, LARP4B, LARP4B-DT, WDR37, PITRM1, ASB13, GDI2, AL596094.1, FBH1, ANKRD16, RBM17, KIN, ATP5F1C, ECHDC3,
SEC61A2, SEPHS1, ENSG00000289585, BEND7, ENSG00000227175, SUV39H2, ENSG00000272853, MEIG1, RPP38, RPP38-DT, PTER, TRDMT1, VIM, SKIDA1, AL358780.1, DNAJC1, AL158211.3, MSRB2, ENSG00000286924, ARHGAP21, ENKUR, THNSL1, MASTL, YME1L1, ACBD5,
RAB18, WAC, KIF5B, Y_RNA, EPC1, EPC1-AS1, ENSG00000233825, CCDC7, ENSG00000286409, ITGB1, ITGB1-DT, CREM, AL392046.1, CCNY, ENSG00000271335, ZNF25, ZNF25-DT, ZNF37A, ENSG00000283930, BMS1, HNRNPF, ZNF487, ZNF32, ZNF22-AS1, ZNF22,
ZFAND4, NCOA4, MAPK8, ENSG00000226200, TFAM, CDK1, ADO, REEP3, SIRT1, HNRNPH3, RUFY2, DDX50, SUPV3L1, HK1, TYSND1, P4HA1, PPP3CB, PPP3CB-AS1, USP54, AC073389.1, ZSWIM8, ADK, AP3M1, SAMD8, VDAC2,
PPIF, ZCCHC24, TMEM254, ENSG00000230091, CCSER2, WAPL, WAPL-DT, SHLD2, GLUD1, ATAD1, CFL1P1, LIPA, IFIT5, PCGF5, BTAF1, CPEB3, MARCHF5, IDE, KIF11, NOC3L, CCNJ, ZNF518A, AC021037.1, TM9SF3, ARHGAP19,
ARHGAP19-SLIT1, FRAT2, ENSG00000225850, SLC25A28, ENSG00000260475, DNMBP, LZTS2, BTRC, FBXW4, AC010789.2, ARMH3, HPS6, FBXL15, CUEDC2, TRIM8, ENSG00000272933, NT5C2, STN1, SLK, ENSG00000289744, LOC102724351, GSTO1, XPNPEP1, ADD3, ADD3-AS1,
PDCD4, ENSG00000203497, SHOC2, BBIP1, ENSG00000233547, NHLRC2, DCLRE1A, FHIP2A, EIF3A, ENSG00000289126, DENND10, SFXN4, TIAL1, BAG3, INPP5F, MCMBP, ATE1, ENSG00000226864, NSMCE4A, IKZF5, ACADSB, EEF1AKMT2, ENSG00000258539, AL731577.2, ENSG00000289280,
CTBP2, EDRF1, EDRF1-DT, AL158835.2, MKI67, C10orf143, GLRX3, PPP2R2D, TUBGCP2, ZNF511, ZNF511-PRAP1, MTG1, SIRT3, PSMD13, DEAF1, TMEM80, GATD1, GATD1-DT, RPLP2, CD151, AP006621.1, POLR2L, TSPAN4, CHID1, TOLLIP,
TOLLIP-DT, CD81, CD81-AS1, TSSC4, OSBPL5, ZNF195, NUP98, PGAP2, RHOG, RRM1, TRIM68, ARFIP2, TIMM10B, ENSG00000283977, RRP8, ILK, TRIM66, RPL27A, TMEM9B, ENSG00000254860, NRIP3, NRIP3-DT, IPO7, ZNF143, ZNF143-AS1,
WEE1, SBF2-AS1, LINC02709, RNF141, IRAG1-AS1, EIF4G2, LOC101928053, ZBED5, ZBED5-AS1, USP47, FAR1, ENSG00000254791, COPB1, PSMA1, ENSG00000256206, C11orf58, PIK3C2A, NUCB2, LDHA, FANCF, KIF18A, METTL15, ARL14EP, ARL14EP-DT, RCN1,
EIF3M, QSER1, HIPK3, CAPRIN1, LOC101929918, PDHX, APIP, FJX1, TRIM44, API5, TTC17, AC087276.2, HSD17B12, ALKBH3, ENSG00000246250, EXT2, PRDM11, AC116021.1, AMBRA1, CKAP5, LRP4-AS1, ARFGAP2, DDB2, CELF1, PTPMT1,
MTCH2, FNBP4, SLC43A3, FAM111A, TMEM109, TMEM109-DT, TKFC, DDB1, TMEM138, CYB561A3, CPSF7, SDHAF2, ENSG00000256591, FADS2, AHNAK, AP001363.2, GANAB, HNRNPUL2, HNRNPUL2-BSCL2, TTC9C, NXF1, SLC3A2, ATL3, SPINDOC, MARK2,
NAA40, COX8A, ENSG00000256100, OTUB1, MACROD1, STIP1, ENSG00000288852, ENSG00000289486, BAD, GPR137, MIR7155, MEN1, ATG2A, ZNHIT2, AP003068.3, ENSG00000278952, MRPL49, FAU, SYVN1, ENSG00000289883, SCYL1, ZNRD2, ENSG00000260233, FAM89B, MAP3K11,
RELA, RELA-DT, KAT5, AP5B1, DRAP1, C11orf68, BANF1, EIF1AD, KLC2, LOC124902694, BRMS1, DPP3, ENSG00000255517, ZDHHC24, ACTN3, RBM14, RBM14-RBM4, TOP6BL, SPTBN2, RCE1, ANKRD13D, GSTP1, NDUFS8, GLTC1, CHKA,
ENSG00000255236, C11orf24, LOC105369363, FADD, LAMTOR1, INPPL1, ATG16L2, ENSG00000285693, FCHSD2, FAM168A, PAAF1, COA4, UCP2, AP003717.4, LIPT2, LIPT2-AS1, RNF169, RPS3, SNORD15A, ENSG00000255326, ACER3, PAK1, AP003680.1, CLNS1A, NDUFC2,
NDUFC2-KCTD14, RAB30, RAB30-DT, PCF11, CREBZF, PICALM, ME3, SLC36A4, TAF1D, BKGD, ENSG00000284057, MED17, MRE11, ANKRD49, FUT4, ENSG00000245552, FAM76B, CEP57, BIRC2, ENSG00000288833, TMEM123, TMEM123-DT, AASDHPPT, KBTBD3, CUL5,
AP003307.1, ACAT1, AP002433.1, ZC3H12C, RDX, SIK2, TTC12, TTC12-DT, USP28, RBM7, C11orf71, ENSG00000255663, BUD13, BUD13-DT, BACE1, TMEM25, TTC36-AS1, DDX6, AP004609.3, H2AX, NLRX1, TBCEL, SC5D, JHY, HSPA8,
AP000926.2, ZNF202, ENSG00000290080, SPA17, SIAE, MSANTD2, MSANTD2-AS1, SLC37A2, EI24, FOXRED1, SRPRA, TIRAP, DCPS, TIRAP-AS1, APLP2, SNX19, NINJ2, NINJ2-AS1, WNK1, FOXM1, RHNO1, LTBR, GAPDH, ENSG00000255966, MLF2,
USP5, EMG1, PHB2, ENSG00000290146, C1RL, C1RL-AS1, FOXJ2, DDX47, STRAP, EPS8, DERA, AEBP2, LDHB, ENSG00000285854, DNAI7, ETFRF1, ITPR2, AC087257.1, MRPS35, ENSG00000256377, CCDC91, AC022364.1, IPO8, AC012673.1, LINC00941,
AMN1, AMN1-AS1, RESF1, ENSG00000255760, DNM1L, YARS2, AC087588.3, LRRK2, LINC01779, YAF2, PPHLN1, TWF1, PLEKHA8P1, ANO6, ARID2, ENSG00000289229, SCAF11, ENSG00000289046, SLC38A4-AS1, HDAC7, KANSL2, CCNT1, KMT2D, TUBA1B, ENSG00000258017,
TUBA1C, ENSG00000258101, TMBIM6, COX14, AC074032.1, CERS5, LIMA1, LARP4, SLC11A2, LETMD1, TFCP2, AC068987.2, TMDD1, SPRYD3, SLC61A1, AAAS, PCBP2, ATP5MC2, CBX5, HNRNPA1, COPZ1, ENSG00000289854, BLOC1S1, ENSG00000258311, PYM1,
RAB5B, ANKRD52, ATP5F1B, SNORD59A, PTGES3, NEMP1, SHMT2, AC137834.2, R3HDM2, R3HDM2-DT, CDK4, CTDSP2, USP15, MIR6125, RXYLT1, TBK1, AC135279.4, TMBIM4, ENSG00000228144, CAND1, DYRK2, RAP1B, ENSG00000289173, MDM2, CPSF6,
FRS2, CCT2, MIR3913-1, MIR3913-2, TBC1D15, ATXN7L3B, AC025257.1, NAP1L1, OSBPL8, ENSG00000257526, ZDHHC17, METTL25, CCDC59, AC010201.3, EEA1, UBE2N, VEZT, FGD6, METAP2, SNRPF, SNRPF-DT, SLC25A3, BLTP3B, BLTP3B-DT, WASHC3,
HSP90B1, TTC41P, MIR3652, TDG, UQCC6, ENSG00000288744, NFYB, ALDH1L2, WASHC4, NUAK1, CKAP4, AC079174.1, RIC8B, ENSG00000257545, TMEM263, TMEM263-DT, PWP1, PRDM4, SSH1, UNG, MVK, MMAB, ATP2A2, ENSG00000289311, VPS29,
RAD9B, ENSG00000278993, PPTC7, PHETA1, LINC02356, ATXN2, ATXN2-AS, MAPKAPK5, MAPKAPK5-AS1, ENSG00000292259, ERP29, TMEM116, NAA25, TRAFD1, HECTD4, PTPN11, DDX54, RITA1, ENSG00000290033, FBXW8, PEBP1, RAB35, RAB35-AS1, GCN1, RPLP0,
PXN-AS1, TRIAP1, GATC, P2RX4, RNF34, AC084018.2, MLXIP, CLIP1, ZCCHC8, AC127002.2, RSRC2, KNTC1, DENR, ABCB9, ARL6IP4, CDK2AP1, SBNO1, SBNO1-AS1, MIR8072, SNRNP35, DDX55, CCDC92, ZNF664, ENSG00000274874, NCOR2,
SLC15A4, RAN, SFSWAP, ULK1, ANKLE2, ZNF605, LOC124903064, ZNF84, ZNF84-DT, ZNF891, ZNF10, ENSG00000256825, ZMYM5, AL355001.2, IFT88, LOC105370103, EEF1AKMT1, XPO4, LATS2, SAP18, LOC124900339, SKA3, MRPL57, MICU2, SACS,
PARP4, MTMR6, NUP58, AL590787.1, RNF6, AL138966.2, USP12, ENSG00000230641, RPL21, ENSG00000275294, GTF3A, LINC00543, PAN3, POMP, ENSG00000289569, HMGB1, BRCA2, ZAR1L, RFC3, SUPT20H, SUGT1P3, KBTBD7, CCDC122, LACC1, ENSG00000226519,
SMIM2-AS1, NUFIP1, GPALPP1, ESD, RB1, RB1-DT, RCBTB2, AL157813.1, ENSG00000289900, PHF11, KPNA3, AL136301.1, TRIM13, MIR3613, RNASEH2B, ENSG00000233672, INTS6, RPS4XP16, INTS6-AS1, WDFY2, NEK3, VPS36, CKAP2, CKAP2-DT, TDRD3,
RBM26, RBM26-AS1, SPRY2, MIR17HG, ENSG00000289878, DNAJC3, DNAJC3-DT, IPO5, STK24, ENSG00000224418, GGACT, TPP2, BIVM, ERCC5, ARGLU1, ENSG00000272274, LIG4, ABHD13, IRS2, CARS2, ING1, ANKRD10, ARHGEF7, AL353704.1, PCID2,
CUL4A, LAMP1, DCUN1D2, SLC9D1, CDC16, CHAMP1, METTL17, HNRNPC, SUPT16H, LOC107984643, CHD8, ENSG00000259003, ENSG00000259054, HAUS4, MIR4707, BCL2L2, PPP1R3E, BCL2L2-PABPN1, PABPN1, NGDN, AP1G2, NRL, EMC9, TM9SF1, ENSG00000288820,
KHNYN, CBLN3, G2E3, AP4S1, STRN3, HECTD1, HEATR5A, HEATR5A-DT, NUBPL, ENSG00000257155, SPTSSA, EAPP, CFL2, BAZ1A-AS1, PPP2R3C, PRORP, ENSG00000258790, NFKBIA, SEC23A, SEC23A-AS1, PNN, PNN-AS1, MIA2, MIA2-AS1, DORIP1,
ENSG00000258633, PRPF39, PRPF39-DT, FKBP3, MIS18BP1, RPS29, RN7SL1, LRR1, ENSG00000258568, DNAAF2, KLHDC2, RN7SL2, AL627171.1, ENSG00000282885, L2HGDH, DMAC2L, CDKL1, AL359397.1, MAP4K5, ATL1, ERO1A, PSMC6, GNPNAT1, GNPNAT1-DT, CNIH1,
GMFB, MAPK1IP1L, FBXO34, FBXO34-AS1, ATG14, KTN1, KTN1-AS1, AP5M1, EXOC5, NAA30, JKAMP, L3HYPDH, PCNX4, PCNX4-DT, PPM1A, SIX1, HIF1A, ENSG00000258777, ZBTB25, ZBTB1, GPHN, ATP6V1D, EIF2S1, TMEM229B, DCAF5,
EXD2, SLC39A9, ERH, SRSF5, SIPA1L1, DCAF4, RBM25, ENSG00000258813, MIR4505, MIDEAS, MIDEAS-AS1, ZNF410, COQ6, FAM161B, YLPM1, MLH3, ACYP1, ZC2HC1C, NEK9, AL049780.2, TMED10, AL691403.2, TGFB3, GPATCH2L, AC016526.4,
CIPC, ENSG00000259164, POMT2, GSTZ1, TMED8, SAMD15, SNW1, SLIRP-OT1, GTF2A1, GTF2A1-AS1, SEL1L, GALC, ZC3H14, TTC8, PSMC1, NRDE2, ENSG00000275198, CCDC88C, CCDC88C-DT, ENSG00000258446, PPP4R3A, TRIP11, GOLGA5, GSC, ENSG00000285205,
DICER1, DICER1-AS1, GLRX5, SNHG10, SCARNA13, ATG2B, GSKIP, PAPOLA, ENSG00000260806, CCDC85C, AL160313.1, BEGAIN, PPP2R5C, ENSG00000289049, DYNC1H1, HSP90AA1, ZNF839, TRAF3, TNFAIP2, ENSG00000259717, EIF5, ENSG00000291313, BAG5, COA8, ENSG00000256500,
KLC1, ZFYVE21, XRCC3, PPP1R13B, PPP1R13B-DT, ATP5MJ, INF2, ENSG00000279140, CDCA4, PACS2, BRF1, TEX22, TEDC1, UBE3A, KATNBL1, ZNF770, TSLIG3B, EIF2AK4, CHST14, DNAJC17, ZFYVE19, VPS18, INO80, RTF1, ITPKA,
LOC105370791, MGA, CDAN1, TMEM62, CCNDBP1, AC068724.1, LOC124903478, MAPDA, LCMT2, TUBGCP4, ZSCAN29, WDR76, EIF3J, EIF3J-DT, SPG11, AC051619.6, SHF, AC051619.8, BLOC1S6, ENSG00000260170, SLC12A1, MYEF2, CTXN2, DUT, DUT-AS1,
SHC4, EID1, GALK2, COPS2, GABPB1-IT1, GABPB1, ENSG00000244879, USP8, TRPM7, LOC128092252, SPPL2A, LYSMD2, ARPP19, ATOSA, RFX7, ZNF280D, LINC03065, TCF12, ENSG00000285253, TCF12-DT, SLTM, RNF111, ANXA2, RPS27L, USP3,
HERC1, PPIB, MTFMT, PDCD7, CLPX, PARP16, RNU5A-1, DPP8, HACD3, SLC24A1, INTS14, DIS3L, DIS3L-AS1, SMAD3, ENSG00000259347, AAGAB, IQCH, C15orf61, IQCH-AS1, PIAS1, CLN6, ENSG00000260007, FEM1B, ENSG00000260657, PKM,
PARP6, ARIH1, ENSG00000261423, ADPGK, CD276, CLK3, AC100835.1, CSK, SCAMP2, PRMT2IP, PTPN9, SNUPN, ETFA, RCN2, TSPAN3, HMG20A, PEAK1, CIB2, IREB2, FAH, WHAMM, WDR73, POLG, POLG-DT, POLGARF,
NGRN, ENSG00000275674, IQGAP1, CRTC3, FURIN, MAN2A2, HDDC3, RCCD1, ENSG00000258384, PRC1, ENSG00000272888, ENSG00000288872, ARRDC4, SPATA41, LRRK1, ALDH1A3-AS1, SNRPA1, SNRPA1-DT, TM2D3, ENSG00000289028, FAM234A, AXIN1, METTL26, WDR90, ENSG00000228201,
CLCN7, NDUFB10, MLST8, E4F1, SRRM2, SRRM2-AS1, FLYWCH2, PKMYT1, AC004233.3, ZNF213, ZNF213-AS1, ZNF263, TIGD7, ZNF75A, ZNF174, ZSCAN32, NAA60, ENSG00000263212, IFT38, CREBBP, LOC105371062, LINC01569, CDIP1, MGRN1, ZNF500,
METTL22, USP7, USP7-AS1, HAPSTR1, ATF7IP2, NUBP1, ENSG00000289073, TXNDC11, ENSG00000262420, ZC3H7A, AC010654.1, GSPT1, CPPED1, RPS15A, ARL6IP1, ENSG00000260342, ITPRIPL2, ENSG00000261427, REXO5, ERI2, LYRM1, DCUN1D3, UQCRC2, AC092119.2, MOSMO,
AC092119.3, POLR3E, COG7, LOC124903667, GGA2, UBFD1, EARS2, NDUFAB1, RBBP6, TNRC6A, LINC02175, ZKSCAN2, ZKSCAN2-DT, KDM8, XPO6, ATXN2L, AC145285.6, SH2B1, TUFM, RABEP2, MAZ, AC009133.2, ENSG00000280607, ALDOA, AC093512.1,
ZNF48, ZNF771, SEPHS2, ZNF768, ENSG00000278922, ZNF747, ZNF747-DT, ENSG00000261459, ZNF764, ZNF688, ZNF785, AC093249.2, ZNF689, ENSG00000289491, ENSG00000288983, SRCAP, SRCAP-AS1, MIR762HG, MIR4519, BCL7C, MIR762, ZNF267, VPS35, ORC6, HDIP1,
DNAJA2, DNAJA2-DT, NETO2, LONP2, SIAH1, N4BP1, ENSG00000289119, TENT4B, BRD7, AC007493.2, RBL2, ENSG00000245694, AMFR, RSPRY1, PSME3IP1, ARL2BP, USB1, ZNF319, GOT2, ENSG00000245768, TK2, AC010542.4, CMTM4, NAE1, PLEKHG4,
ATP6V0D1, ATP6V0D1-DT, RIPOR1, AC027682.6, CTCF, LOC100505942, AC027682.4, NUTF2, CENPT, PSKH1, SLC7A6, VPS4A, TERF2, NFAT5, MIR1538, WWP2, EXOSC6, AARS1, DDX19B, DDX19A, DDX19A-DT, COG4, SF3B3, CMTR2, LOC102723786,
IST1, PSMD7, PSMD7-DT, RFWD3, TMPOP2, BCAR1, KARS1, ENSG00000166848, C16orf46, ENSG00000245059, MBTPS1, ENSG00000260018, USP10, COX4I1, EMC8, C16orf95, C16orf95-DT, MAP1LC3B, KLHDC4, BANP, PIEZO1, APRT, ZNF778, ZNF778-DT, ANKRD11,
ENSG00000197912, RPL13, ENSG00000200084, FANCA, TCF25, GEMIN4, DBIL5P, MYO1C, PITPNA, SMG6, SRR, PAFAH1B1, HASPIN, NCBP3, ZZEF1, CYB5D2, UBE2G1, SPAG7, AC004771.4, ZNF594, ZNF594-DT, C1QBP, DERL2, MIS12, NLRP1,
TXNDC17, KIAA0753, LOC122526780, ELP5, CTDNEP1, ZBTB4, SHBG, FXR2, CYB5D1, NAA38, SCO1, ADPRM, MAP2K4, RPL21P122, TTC19, ZSWIM7, NCOR1, CENPV, UBB, ZNF624, AC098850.2, PLD6, PEMT, AC020558.1, RAI1,
DRC3, TOM1L2, GID4, ATPAF2, FLII, MIEF2, SMCR8, TOP3A, ULK2, AC015726.2, AKAP10, USP22, DHRS7B, MAP2K3, LYRM9, ENSG00000266202, UNC119, BLTP2, PROCA1, RPL23A, SNORD42B, FAM222B, DHRS13, PHF12, NUFIP2,
TAOK1, AC068025.1, MIR4523, TP53I13, ENSG00000290082, GIT1, BLMH, GOSR1, AC005562.1, ENSG00000248121, ENSG00000290395, ATAD5, TEFM, RNF135, AC138207.4, COPRS, C17orf75, LIG3, SLFN11, RPL23, SNORA21, RPL19, PNMT, PSMD3, MSL1,
CDC6, SMARCE1, AC073508.3, EIF1, P3H4, KLHL11, PSME3, RPL27, BRCA1, NBR1, ENSG00000267002, ENSG00000267340, ETV4, WHSC1L2P, G6PC3, HROB, UBTF, GPATCH8, EFTUD2, DNAAF19, KIF18B, ENSG00000267334, NMT1, DCAKD, HEXIM1,
AC142472.1, HEXIM2, ENSG00000224505, ENSG00000262879, CDC27, EFCAB13, ENSG00000263293, KPNB1, NFE2L1, NFE2L1-DT, CALCOCO2, UBE2Z, ENSG00000248278, SNF8, ENSG00000289021, ZNF652, ZNF652-AS1, SLC35B1, AC015795.1, FAM117A, KAT7, ANKRD40, LUC7L3, TOB1, TOB1-AS1,
DGKE, C17orf67, COIL, MRPS23, SRSF1, ENSG00000266086, ENSG00000279069, RAD51C, TEX14, IGBP1C, TUBD1, RPS6KB1, RNFT1, RNFT1-DT, BRIP1, INTS2, MED13, ENSG00000289293, CYB561, DCAF7, ENSG00000288894, MAP3K3, LIMD2, ENSG00000279369, STRADA,
CCDC47, DDX42, SMARCD2, SNORD104, SNHG25, SNORA50C, ENSG00000281311, TEX2, DDX5, CEP95, AMZ2P1, HELZ, ENSG00000266473, AC007448.5, PSMD12, C17orf58, KPNA2, ENSG00000237854, LOC124904048, ENSG00000291214, PRKAR1A, ENSG00000227036, CDC42EP4, SUMO2, H3-3B,
UNK, MIR4738, MRPL38, ACOX1, TEN1, TEN1-CDK3, EXOC7, SPHK1, SNHG16, AC015802.4, MFSD11, SRSF2, MIR636, SEC14L1, BIRC5, USP36, CCDC40, TBC1D16, SLC26A11, SGSH, AC120024.1, RPTOR, ENSG00000289764, CEP131, TEPSIN,
NDUFAF8, ENSG00000279692, ACTG1, ENSG00000289182, NPLOC4, TSPAN10, AC139530.1, ENSG00000262660, MRPL12, MCRIP1, ARHGDIA, FASN, SLC16A3, AC132872.1, LINC01970, HEXD, OGFOD3, NARF, NARF-AS2, FOXK2, USP14, SMCHD1, CBX3P2, MYL12B, MYL12-AS1,
NDUFV2, ENSG00000265257, ENSG00000288939, PPP4R1, MPPE1, AP001269.4, IMPA2, AFG3L2, SPIRE1, CEP76, PSMG2, PTPN2, SEH1L, RNMT, MIMS1, SNRPD1, RMC1, TTC39C, TTC39C-AS1, IMPACT, RNF138, ENSG00000265008, MAPRE2, ZSCAN30, ZNF271P,
AC011815.1, ZNF24, ELP2, SLC39A6, ENSG00000288917, MOCOS, COSMOC, SETBP1, SETBP1-DT, ATP5F1A, HDHD2, SMAD2, C18orf32, AC100778.3, MIR1539, RPL17-C18orf32, RPL17, SNORD58B, ACAA2, ENSG00000267322, MBD1, ME2, ELAC1, ENSG00000267699, MEX3C,
POLI, ENSG00000277324, ZNF532, BCL2, KDSR, KDSR-DT, SOCS6, ZNF407, ZNF407-AS1, ZNF236, ZNF236-DT, MADCAM1, TPGS1, RNF126, AC004156.1, FSTL3, R3HDM4, GPX4, STK11, MIDN, ENSG00000288704, FAM174C, NDUFS7, DAZAP1, RPS15,
REEP6, PCSK4, MBD3, BTBD2, ENSG00000275468, AP3D1, PLEKHJ1, SF3A2, TIMM13, TLE5, ZBTB7A, MAP2K2, SH3GL1, TIPE1, MYDGF, KDM4B, RPL36, CATSPERD, LONP1, DUS3L, RANBP3, RANBP3-DT, CLPP, AC011491.3, GTF2F1,
ENSG00000214347, MIR6790, KHSRP, ZNF358, TIMM44, AC010336.8, ELAVL1, ENSG00000289255, CD320, RAB11B, RAB11B-AS1, HNRNPM, ENSG00000279827, ZNF426, ZNF426-DT, ZNF561, ZNF561-AS1, ZNF562, ENSG00000196605, PPAN, PPAN-P2RY11, MRPL4, PDE4A, KEAP1, CDKN2D,
SMARCA4, SWSAP1, AC024575.1, ZNF627, ZNF136, DHPS, ENSG00000285589, TNPO2, TRIR, PRDX2, THSD8, GADD45GIP1, TRMT1, NACC1, RFX1, AC022098.4, PRKACA, LOC124904642, GIPC1, DNAJB1, BRD4, LOC124904643, AKAP8, AC005785.1, WIZ,
ENSG00000288618, TPM4, RAB8A, AP1M1, AC020911.3, KLF2, CHERP, AC008764.6, MED26, ENSG00000141979, MYO9B, HAUS8, NR2F6, PGLS, PGLS-DT, ARRDC2, JUND, MIR3188, LSM4, REX1BD, UPF1, SUGP2, ARMC6, SUGP1, MAU2,
TSSK6, NDUFA13, ENSG00000258674, ZNF14, ZNF506, ENSG00000267581, ZNF708, UQCRFS1, UQCRFS1-DT, C19orf12, ENSG00000289030, URI1, ZNF507, DPY19L3, DPY19L3-DT, NUDT19, ENSG00000267475, LRP3, CEBPG, KCTD15, UBA2, LOC124904695, ZNF302, SCGB2B2, ENSG00000279329,
ZNF181, AC020910.5, GRAMD1A, ENSG00000269303, USF2, TMEM147, TMEM147-AS1, RBM42, KMT2B, NFKBID, CAPNS1, ZNF146, ZNF565, ZFP82, AC092295.1, ZNF260, ZNF529, ZNF529-AS1, ZNF383, ZNF570, ZNF569, PSMD8, TSLIG3C, HNRNPL, SARS2,
MRPS12, GMFG, ENSG00000288919, EID2B, AC011500.3, EID2, ZNF546, MAP3K10, AKT2, COQ8B, ITPKC, HNRNPUL1, RPS19, ZNF574, ENSG00000289115, GSK3A, ENSG00000279539, PAFAH1B3, PRR19, ENSG00000213904, ZNF576, IRGQ, SRRM5, SMG9, ZNF45,
ZNF180, CLASRP, TRAPPC6A, BLOC1S3, ERCC2, ERCC1, QPCTL, SNRPD2, IRF2BP1, STRN4, FKRP, SLC1A5, AC008622.2, AP2S1, MIR3190, MIR3191, BICRA, AC010519.1, BICRA-AS2, TMEM143, KDELR1, CYTH2, LOC105372430, SPHK2, RPL18,
SNRNP70, RPL13A, PRR12, SCAF1, TBC1D17, AKT1S1, IL4I1, ATF5, NUP62, JOSD2, CLDND2, ENSG00000269403, ENSG00000269388, LINC01530, PPP2R1A, MYADM, ENSG00000228323, PPP1R12C, AC010327.8, PPP6R1, UBE2S, ZNF628, ENSG00000269859, FIZ1, EPN1,
AC008735.2, ZNF787, ZNF583, ZNF460, ZNF460-AS1, ZNF543, ZNF586, ZNF606, ZNF606-AS1, ZNF544, ENSG00000283515, A1BG-AS1, ZNF497, ENSG00000268230, ENSG00000269054, ENSG00000252211, RPS5, MIR4754, ZNF132, ENSG00000269473, ZNF446, AC012313.7, ZBTB45, UBE2M, ENSG00000267858,
RPL23AP79, SH3YL1, ACP1, TMEM18, TMEM18-DT, TRAPPC12, ADI1, LOC124907725, RNASEH1, RNASEH1-DT, ENSG00000286905, RPS7, LOC124907726, RSAD2, CMPK2, ID2, ID2-AS1, MBOAT2, ENSG00000290023, IAH1, ADAM17, ENSG00000271855, KLF11, RRM2, ODC1,
ENSG00000257135, PDIA6, ROCK2, LPIN1, DDX1, SMC6, GEN1, RDH14, LAPTM4A, ENSG00000223734, PUM2, ATAD2B, UBXN2A, FAM228B, PFN4, ENSG00000276087, ITSN2, NCOA1, DNAJC27, DNAJC27-AS1, SLC35F6, MPV17, GTF3C2, GTF3C2-AS2, EIF2B4,
SNX17, ZNF513, NRBP1, WDR43, YPEL5, YIPF4, BIRC6, EIF2AK2, SULT6B1, CEBPZOS, ATL2, HNRNPLL, ENSG00000235586, SRSF7, GEMIN6, SOS1, THUMPD2, THADA, PPM1B, ENSG00000273106, ENSG00000285542, AC093833.1, AC009236.2, RHOQ, ATP6V1E2,
TTC7A, MCFD2, CALM2, ENSG00000273269, MSH6, FBXO11, LOC100506235, PSME4, ACYP2, ENSG00000289065, PPP4R3B-DT, PPP4R3B, VRK2, AC068193.1, AHSA2P, USP34, USP34-DT, XPO1, LOC107985767, ENSG00000289855, TMEM17, UGP2, ENSG00000289943, VPS54, RAB1A,
LOC105369167, GFPT1, ANXA4, SNRNP27, MXD1, PCBP1, PCBP1-AS1, C2orf42, TIA1, SNRPG, TIMCC, AC022201.2, ZNF638, EXOC6B, RAB11FIP5, AC010913.1, CCT7, ALMS1, ENSG00000285068, DGUOK, MOB1A, POLE4, MRPL19, GCFC2, AC005034.6,
KCMF1, RETSAT, ELMOD3, SH2D6, AC062037.3, PARTICL, MAT2A, USP39, C2orf68, RNF103, KRCC1, RPIA, EIF2AK3, TMEM127, CIAO1, NCAPH, ANKRD39, ACTR1B, LOC124900516, TMEM131, UNC50, COA5, MGAT4A, REV1, CHST10,
PDCL3, RPL31, AC016738.1, CNOT11, TGFBRAP1, GCC2, LIMS1, GCC2-AS1, ANAPC1, CHCHD5, SLC35F5, TMEM177, EPB41L5, TMEM185B, RNU4ATAC, ENSG00000265451, ERCC3, AC068282.1, MAP3K2, MAP3K2-DT, IWS1, SFT2D3, WDR33, POLR2D, VMA22,
IMP4, FAM168B, CCNT2, ENSG00000224043, ZRANB3, UBXN4, MCM6, ACVR2A, ORC4, MBD5, NMI, RIF1, ARL6IP6, PRPF40A, GPD2, WDSUB1, MARCHF7, AC009961.1, TANK, ENSG00000224467, PSMD14, PSMD14-DT, TTC21B, BBS5, ENSG00000251569,
PPIG, PHOSPHO2, CFAP210, ENSG00000213160, SSB, METTL5, UBR3, GORASP2, DCAF17, METTL8, DYNC1I2, SLC25A12, HAT1, SP3, ENSG00000289296, AC016737.2, OLA1, CIRSR, SCRN3, ATP5MC3, MTX2, HNRNPA3, AC079305.3, MIR4444-1, NFE2L2,
AC079305.1, AGPS, AGPS-DT, RBM45, CHROMR, PRKRA, PJVK, ITPRID2, ENSG00000260742, ANKAR, PMS1, ORMDL1, NEMP2, NEMP2-DT, GLS, AC005540.1, STAT4-AS1, GTF3C3, HSPE1, HSPD1, HSPE1-MOB4, MOB4, SATB2, TYW5, MAIP1,
KCTD18, BZW1, BZW1-AS1, ORC2, ENSG00000183308, CFLAR, TMEM237, AC007279.2, NOP58, FAM117B, ICA1L, INO80D, ENSG00000227946, NDUFS1, EEF1B2, ENSG00000277502, CREB1, ENSG00000223725, METTL21A, PLEKHM3, LANCL1, ATIC, XRCC5, SMARCAL1, ENSG00000235042,
RPL37A, RPL37A-DT, AAMP, PNKD, CTDSP1, AC021016.3, USP37, CNOT9, BCS1L, ZNF142, NHEJ1, CNPPD1, ENSG00000290093, ANKZF1, ATG9A, TUBA4A, TUBA4B, DNAJB2, DNPEP, DNPEP-AS1, OBSL1, FARSB, ACSL3, CUL3, AGFG1,
MIR5703, TRIP12, FBXO36, SP100, PSMD1, NUCLEOLIN, PTMA, MIR1244-1, DIS3L2, EIF4E2, TIGD1, MIR5001, GIGYF2, USP40, SCLY, ILKAP, HDAC4, HDAC4-AS1, NDUFA10, ANKMY1, DUSP28, HDLBP, SEPTIN2, FARP2, STK25,
ENSG00000289555, ATG4B, THAP4, DTYMK, ING5, ZCCHC3, RBCK1, CSNK2A1, SDCBP2, SDCBP2-AS1, STK35, SNRPB, ZNF343, ENSG00000256566, NOP56, MIR1292, PCED1A, VPS16, PTPRA, MRPS26, UBOX5, FASTKD5, DDRGK1, AP5S1, MAVS,
PANK2, ENSG00000229539, PRNP, CRLS1, MCM8-AS1, FERMT1, ESF1, NDUFAF5, SNRPB2, AL034428.1, SNX5, MGME1, KAT14, PET117, ZNF133, SMIM26, ENSG00000284776, XRN2, AL117332.1, NXT1, ACSS1, NINL, NANP, ZNF337-AS1, ZNF337,
ENSG00000226465, BCL2L1, TM9SF4, CBFA2T2, E2F1, ZNF341, LOC124904890, CHMP4B, ZNF341-AS1, EIF2S2, AHCY, ITCH, ENSG00000289720, PIGU, NCOA6, ACSS2, TRPC4AP, GDF5, CEP250, CPNE1, RBM12, RBM39, ENSG00000289872, SCAND1, AL035420.1,
MTCL2, RBL1, AL136172.1, MROH8, RPN2, MANBAL, SRC, TTI1, RPRD1B, SNHG11, SACK1D, TOP1, PLCG1, PLCG1-AS1, CHD6, SRSF6, ENSG00000288000, L3MBTL1, OSER1, OSER1-DT, SERINC3, DNTTIP1, WFDC3, UBE2C, ZNF335,
NCOA5, TP53RK, ENSG00000271784, ZMYND8, ENSG00000289848, CSE1L, CSE1L-DT, STAU1, ZNFX1, ZFAS1, SNORD12C, ENSG00000274760, ENSG00000277830, B4GALT5, SLC9A8, SNAI1, PTPN1, DPM1, MOCS3, ZFP64, PFDN4, RAE1, RAB22A, ENSG00000291067, VAPB,
STX16, STX16-NPEPL1, ENSG00000215440, GNAS, CTSZ, PRELID3B, TAF4, LOC105372705, PSMA7, SS18L1, MTG2, ENSG00000289537, ENSG00000130703, OGFR, OGFR-AS1, DIDO1, GID8, ENSG00000225978, HAR1B, ENSG00000274915, PPDPF, RTEL1, ARFRP1, ZGPAT, UCKL1,
PRPF6, TCEA2, ATP5PF, GABPA, HEMK2, USP16, AF129075.2, ENSG00000156273, SOD1, ENSG00000234509, SCAF4, CFAP298, CFAP298-TCP10L, IFNGR2, ENSG00000289939, GART, SON, ITSN1, CRYZL1, ENSG00000159216, SETD4, ENSG00000236677, CBR3, CBR3-AS1, MORC3,
AP000692.2, CHAF1B, HLCS, HLCS-AS1, TTC3, PIGP, DYRK1A, ETS2, PSMG1, BRWD1, ENSG00000255568, HMGN1, PRDM15, C2CD2, NDUFV3, PKNOX1, AGPAT3, TRAPPC10, PFKL, CFAP410, AP001062.2, MCM3AP, YBEY, C21orf58, PCNT,
LOC128092249, HDHD5, HDHD5-AS1, HIRA, MRPL40, UFD1-AS1, C22orf39, GNB1L, RTL10, ENSG00000289960, COMT, TXNRD2, DGCR8, TRMT2A, RANBP1, ZNF74, KLHL22, MED15, LZTR1, AC002470.1, THAP7, THAP7-AS1, UBE2L3, YPEL1, SNRPD3,
GUCD1, GGT1, PITPNB, TTC28-AS1, MIR3199-1, ENSG00000277460, MIR3199-2, CCDC117, RHBDD3, EWSR1, NF2, PES1, MORC2, TUG1, PATZ1, ENSG00000213888, DRG1, HMGXB4, FOXRED2, MPST, TST, LGALS1, ENSG00000100101, NOL12, ANKRD54,
MIR658, EIF3L, MICALL1, CSNK1E, DDX17, CBY1, FAM227A, GTPBP1, SUN2, DNAL4, MIEF1, ATF4, RPS19BP1, ST13, XPNPEP3, ZC3H7B, ACO2, PHF5A, DESI1, XRCC6, POLDIP3, Z93241.1, RNU12, CYB5R3, ARFGAP3,
TTLL12, EFCAB6, EFCAB6-DT, PARVB, RTL6, KIAA0930, SIRAL2, ATXN10, ENSG00000231711, ENSG00000235159, ENSG00000289044, TRMU, BRD1, ZBED4, TRABD, SELENOO, TRABD-AS1, PLXNB2, DENND6B, SBF1, NCAPH2, LMF2, CHKB, CHKB-DT, TRNT1,
LOC124906209, EDEM1, AC026202.2, AC026202.3, THUMPD3, AC026191.1, THUMPD3-AS1, SETD5, TADA3, ARPC4, ARPC4-TTLL3, FANCD2, ENSG00000291078, VHL, TATDN2, ENSG00000272410, ENSG00000289763, SEC13, TSEN2, MKRN2, NUP210, HDAC11, HDAC11-AS1, CHCHD4, TMEM43,
XPC, LSM3, CCDC174, NR2C2, FGD5-AS1, RBSN, ENSG00000289750, CAPN7, COL6A4P1, EAF1, METTL6, UBE2E1, ENSG00000223791, TOP2B, MIR4442, NGLY1, AZI2, ZCWPW2, ENSG00000283563, DYNC1LI1, CRTAP, MLH1, EPM2AIP1, LRRFIP2, ENSG00000290046,
VILL, ACAA1, ACVR2B, ACVR2B-AS1, EXOG, GORASP1, TTC21A, SLC25A38, AC104850.2, RPSA, RPL14, ZNF621, CTNNB1, ULK4, SS18L2, SEC22C, ENSG00000289558, NKTR, HIGD1A, ENSG00000280571, ABHD5, ZNF445, TMEM42, MIR564, LIMD1,
SACM1L, ENSG00000230530, SETD2, ENSG00000227398, KIF9, KLHL18, PTPN23, PTPN23-DT, SCAP, SMARCC1, DHX30, MAP4, CDC25A, PLXNB1, ARIH2, ARIH2OS, DALRD3, NDUFAF3, MIR191, QRICH1, ENSG00000290315, QARS1, USP19, USP4, RHOA
